X-linked chronic granulomatous disease
Mus musculus, Rat Genome Database disease ontology annotations

A chronic granulomatous disease characterized by X-linked inheritance that has material basis in mutation in the CYBB gene on chromosome Xp21.1-p11.4.

Identifier: DOID:0070195
Synonyms: CDGX; CGDX; X-linked chronic granulomatous disease, cytochrome B-negative
Parent terms: is a X-linked recessive disease; is a chronic granulomatous disease
Evidence codes: IAGP association of genotype and phenotype; ISO sequence orthology

Genes annotated directly (3):
- Cyba (cytochrome b-245, alpha polypeptide): ISO from ClinVar PMID:28492532
- Cybb (cytochrome b-245, beta polypeptide): IAGP from MouseDO; ISO from OMIM; ISO from ClinVar PMID:10068684; 2 more | treatment, ISO PMID:12804147
- Otc (ornithine transcarbamylase): ISO from ClinVar
